Transcription factor: FOXD4L1 (forkhead box D4 like 1)
Species: Homo sapiens
Database: ChEA3 tissue library, upper GI
Content: genes co-expressed with the factor in samples of this tissue

Co-expressed genes (300):
SENP3-EIF4A1, BZW1P1, ASS1P12, CTC-432M15.3, HCG4, ACTG1P20, DAMA-236L13.20, HNRNPA3P8, RP11-486B10.4, AL034550.1, HSPA8P7, TUBBP10, RP11-193H5.2, SPANXC, CTD-2550O8.5, CTC-512J14.7, RP11-9L18.2, CGB8, ACTBP2, KRT17P3, CGB5, PLEC, RNPS1P1, LAMA3, CORO7-PAM16,
ADRA1B, RP11-835E18.4, CTB-60B18.15, FOSL1, PRSS23, UBE2SP1, AC073310.4, RP11-488L18.1, KRT8P3, PCNPP1, RP11-244F12.1, ANP32D, RP11-613M5.1, TUBB2BP1, YWHAZP4, FAM86MP, GAPDHP29, UBQLN4P1, HMGA1P1, RP13-39P12.2, PTHLH, KRT8P18, AC255093.1, ACTG1P19, PKMP5,
AC005336.4, PGAM1P7, STIP1P3, NSUN2, AC016292.3, LRRN4, SPHK1, RP11-447H19.1, CAV1, RP11-447L10.1, SSU72L2, ACTG1P16, ACTBP1, RPL4P1, ACTG1P15, HNRNPCL4, RP11-474L23.3, RP13-128O4.3, STPG3, NPM1P47, FIBCD1, RP11-134K13.2, NRG1, UCN2, MED28P1,
GAPDHP21, KCNN4, OR2AG2, THBS1, PKDREJ, FERP1, ACTB, TPM3P1, SNRPFP1, POTEF, HNRNPA1P8, RP11-416N13.1, POTEKP, POM121, IQCJ-SCHIP1, OR10AD1, KHSRPP1, PAICSP5, HMGB1P14, YWHAEP5, PPAN-P2RY11, ACTG1P11, ACTG1P2, TAS2R5, AC003080.4,
PSMC1P8, KRT8P48, ANXA2P1, TNS4, LA16C-60G3.8, NECAB2, AC097711.1, SLC7A5, ACTR3P2, FP325331.1, KRTAP5-1, ENPP7P6, GS1-259H13.7, AQP7P1, HMGN1P17, XRCC6P5, SSU72L5, C21orf140, RP11-989E6.13, GAPDHP58, RP11-475E11.2, HNRNPH1P3, CTB-60B18.17, OR1C1, RP11-156P1.2,
RP1-138B7.6, RP11-577H5.5, MPPE1P1, NLRP9, RP11-216L13.16, AWAT1, RP1-302D9.5, CH17-333M13.1, TMEM185AP1, RP4-620E11.4, CCNL2P1, RP11-20I23.1, CTA-313A17.5, DPPA3P1, ACTBP7, RBMXL2, HMGB1P44, SNX5P1, EGLN3P1, ZKSCAN7P1, EIF4A1P7, TVP23C-CDRT4, AC255093.2, BRCC3P1, DNAJA1P3,
CTC-490E21.13, CCT5P2, OR2A15P, PRPF38AP2, SULT1C2P2, EIF4A1P4, GAPDHP69, BRWD1P2, TMED10P1, SNRPGP4, AL021546.6, TBC1D28, HSPA8P11, GJA3, A3GALT2, RP1-93L7.4, HOXD13, RP11-9E13.4, HSPD1P5, CTC-273B12.7, YWHAG, ACTBP8, RP11-697E2.7, RP11-187E13.3, PKMP4,
IL17REL, NANOGP4, ULBP3, VAX2, EIF3B, HNRNPA3P12, RP11-927P21.8, SPANXB1, XRCC6P2, CCT5, HMX1, GS1-124K5.12, OR2AJ1, ANXA2P3, KNOP1P2, FSCN1, CTB-179I1.3, RRS1, F3, YBX1P2, RP11-390G14.1, YWHAZP2, CYP2F2P, RCC2P6, HNRNPKP1,
ACTG1P23, MLLT10P1, KRT8P7, ACTBP6, CICP23, CTD-2522B17.8, PRPS1P2, HNRNPA1P61, MTRNR2L2, ITGA6, RP11-815J4.7, TRAV18, KRT8P13, KLK9, HNRNPA3P1, HOXD11, RP11-350D23.4, HNRNPA1P66, AEN, PRNP, KCNS1, RP11-690I21.1, AL109923.1, RP11-576N17.3, OR7E117P,
EIF5A, RP11-359B20.1, GCSHP4, GPC1, MCM7, STK24P1, ASTL, PCNAP3, NUCLEOLIN, RP11-72K17.1, YBX1, RP5-850E9.3, RPL31P15, GNRHR2P1, YWHAZ, ACTG1P1, CTF2P, RP11-274B21.4, PSME2P2, GAPDHP28, RP11-750I4.2, OR13E1P, SNX19P2, SAP18P1, RAB1C,
RANP8, SPANXA1, SPANXA2, RSPH6A, VPS26AP1, EIF4G1, CNN2P4, TAP2, RPL9P29, MYBBP1A, RP11-61N20.3, MATN3, NDOR1, SCDP1, CCT6A, RP11-212D19.4, RP11-972P1.8, RP11-630I5.1, THUMPD3P1, YWHAZP7, DBF4P1, HNRNPA1P52, RP1-232L24.4, VAV2, RP11-343C2.11,
ATP2A2, RP11-810D13.1, KLK14, RP11-155G15.3, SETP14, YWHAZP5, TNFRSF12A, PDCL3P3, TEX19, KRT17P6, HNRNPA3P10, CCDC71, RP11-69M1.3, NUP210, RP11-356C4.6, CDCP2, IGHV3-60, BP-2171C21.6, RP11-700P18.1, EGR3, HK2P1, SEC11B, HSPD1, IKBKGP1, RP11-269G24.7
